Organism: Rattus norvegicus
Source: Gene Ontology annotations
Aspect: cellular component
Evidence codes: IDA direct assay; IEP expression pattern; IMP mutant phenotype; ISO sequence orthology

Genes annotated directly (11):
- Akap9 (A-kinase anchoring protein 9): is active in, IDA (part of neocortex) PMID:9482789; IDA (part of hippocampal formation) PMID:9482789; IEP (part of neocortex) PMID:9482789; IEP (part of hippocampal formation) PMID:9482789
- Cnksr2 (connector enhancer of kinase suppressor of Ras 2): is active in, IDA (part of glutamatergic synapse; part of hippocampal formation) PMID:10207009; IEP (part of glutamatergic synapse; part of hippocampal formation) PMID:10207009; IMP (part of glutamatergic synapse; part of hippocampal formation) PMID:10207009; IDA (part of glutamatergic synapse; part of hippocampal formation) PMID:32235845; 1 more
- Dgkb (diacylglycerol kinase, beta): is active in, IDA (part of glutamatergic synapse; part of striatum) PMID:19087171; IEP (part of glutamatergic synapse; part of striatum) PMID:19087171
- Dgki (diacylglycerol kinase, iota): is active in, IDA (part of glutamatergic synapse; part of cerebellum) PMID:21119615; IDA (part of glutamatergic synapse; part of hippocampal formation) PMID:21119615; IEP (part of glutamatergic synapse; part of cerebellum) PMID:21119615; IEP (part of glutamatergic synapse; part of hippocampal formation) PMID:21119615
- Fgf22 (fibroblast growth factor 22): is active in, ISO
- Olfm1 (olfactomedin 1): is active in, ISO
- Olfm2 (olfactomedin 2): is active in, ISO
- Pde10a (phosphodiesterase 10A): is active in, IDA (part of glutamatergic synapse; part of striatum) PMID:16483723; IEP (part of glutamatergic synapse; part of striatum) PMID:16483723
- Rnf10 (ring finger protein 10): is active in, IDA (part of hippocampal formation) PMID:26977767; IEP (part of hippocampal formation) PMID:26977767; IMP (part of hippocampal formation) PMID:26977767
- Scrib (scribble planar cell polarity protein): is active in, IDA (part of glutamatergic synapse; part of hippocampal formation) PMID:25310985; IMP (part of glutamatergic synapse; part of hippocampal formation) PMID:25310985
- Tiam1 (TIAM Rac1 associated GEF 1): is active in, IDA (part of glutamatergic synapse; part of hippocampal formation) PMID:15721239

GO term: extrinsic component of postsynaptic density membrane
The component of the postsynaptic density membrane consisting of gene products and protein complexes that are loosely bound to one of its surfaces, but not integrated into the hydrophobic region.
Identifier: GO:0099147
Parent terms: is a extrinsic component of postsynaptic specialization membrane; part of postsynaptic density membrane
